Organism: Mus musculus
Source: Gene Ontology annotations
Aspect: biological process
Evidence codes: IMP mutant phenotype; ISO sequence orthology

Genes annotated directly (5):
- Hes1 (hes family bHLH transcription factor 1): acts upstream of or within, IMP PMID:19619492
- Hhex (hematopoietically expressed homeobox): acts upstream of or within, IMP (results in development of common bile duct) PMID:17580084
- Mir30a (microRNA 30a): acts upstream of or within, ISO PMID:19185580
- Mks1 (MKS transition zone complex subunit 1): acts upstream of or within, IMP (occurs in liver and biliary system) PMID:19776033
- Sox17 (SRY (sex determining region Y)-box 17): acts upstream of or within, IMP PMID:19913509

Further genes annotated to more specific terms (3):
Sox9 Gak Notch2

GO term: common bile duct development
The progression of the common bile duct over time, from its formation to the mature structure. The common bile duct is formed from the joining of the common hepatic duct running from the liver, and the cystic duct running from the gallbladder. The common bile duct transports bile from the liver and gallbladder to the intestine.
Identifier: GO:0061009
Synonyms: bile duct development; CBD development
Parent terms: is a tube development; is a animal gross anatomical part developmental process; part of hepaticobiliary system development
Child terms with annotated genes: intrahepatic bile duct development (4); hepatic duct development (1)
